Organism: Homo sapiens
Source: miEAA, miRTarBase mature

microRNAs (9):
hsa-miR-3124-3p, hsa-miR-3130-3p, hsa-miR-3685, hsa-miR-384, hsa-miR-4252, hsa-miR-5009-3p, hsa-miR-500b-3p, hsa-miR-6769a-3p, hsa-miR-6807-5p

microRNA set: MEIOC
